Organism: Homo sapiens
Source: Harmonizome dataset KEA Substrates of Kinases
Set type: kinase
Association: substrate-kinase associations from low-throughput or high-throughput phosphoproteomics data
Measurement: association by data aggregation

Genes (20):
IRAK1, SRC, RIC8A, AICDA, MAPT, ANXA1, MARK2, FBXW7, LLGL2, EZR, RPS6KB2, BAD, LLGL1, GLI1, ECT2, CDK7, CTTN, USP20, RAB2A, MARK3

Gene set: PRKCI
protein kinase C, iota. This gene encodes a member of the protein kinase C (PKC) family of serine/threonine protein kinases. The PKC family comprises at least eight members, which are differentially expressed and are involved in a wide variety of cellular processes. This protein kinase is calcium-independent and phospholipid-dependent. It is not activated by phorbolesters or diacylglycerol. This kinase can be recruited to vesicle tubular clusters (VTCs) by direct interaction with the small GTPase RAB2, where this kinase phosphorylates glyceraldehyde-3-phosphate dehydrogenase (GAPD/GAPDH) and plays a role in microtubule dynamics in the early secretory pathway. This kinase is found to be necessary for BCL-ABL-mediated resistance to drug-induced apoptosis and therefore protects leukemia cells against drug-induced apoptosis. There is a single exon pseudogene mapped on chromosome X. [provided by RefSeq, Jul 2008] (NCBI Entrez Gene Database, 5584)
Link: http://www.ncbi.nlm.nih.gov/gene/5584
